Organism: Macaca mulatta
Source: Gene Ontology annotations
Aspect: biological process
Evidence codes: IEA electronic annotation

Genes annotated directly: involved in, IEA (5):
- CCDC61 (coiled-coil domain containing 61)
- CEP85 (centrosomal protein 85)
- LOC713490 (RNA-binding protein 4)
- NUP62 (nucleoporin 62)
- RBM14 (RNA binding motif protein 14)

Further genes annotated to more specific terms (25):
A0A5F8ANS3, C2CD3, CCDC57, CCP110, CDC20B, CDK5RAP2, CEP135, CEP152, CEP295, CEP44, CEP63, CEP72, CETN1, CETN2, CNTROB, CPAP, DEUP1, KIAA0753, PITPNM3, PLK4, POC1B, POC5, RTTN, SASS6, WDR62

GO term: centriole assembly
A cellular process that results in the assembly of one or more centrioles.
Identifier: GO:0098534
Parent terms: is a microtubule organizing center organization; is a membraneless organelle assembly
Child terms with annotated genes: centriole replication (25); de novo centriole assembly (5)
